# Aplasia/Hypoplasia of the calvaria

Organism: Homo sapiens
Source: Human Phenotype Ontology gene annotations

A developmental defect characterized by absence or underdevelopment of the calvaria.

Genes with this phenotype in their diseases (1):
- RUNX2 (RUNX family transcription factor 2): cleidocranial dysplasia 1 (OMIM:119600)

Identifier: HP:6000872
Parent terms: is a Abnormal calvaria morphology; is a Aplasia/Hypoplasia involving bones of the skull
